# SAM complex

Organism: Mus musculus
Source: Gene Ontology annotations
Aspect: cellular component
Evidence codes: IBA biological aspect of ancestor; IEA electronic annotation; ISO sequence orthology

A large complex of the mitochondrial outer membrane that mediates sorting of some imported proteins to the outer membrane and their assembly in the membrane; functions after import of incoming proteins by the mitochondrial outer membrane translocase complex.

Genes annotated directly (5):
- Dnajc11 (DnaJ heat shock protein family (Hsp40) member C11): colocalizes with, ISO
- Mtx1 (metaxin 1): part of, IEA; IBA; ISO
- Mtx2 (metaxin 2): part of, IEA; IBA; ISO
- Mtx3 (metaxin 3): part of, IEA; IBA
- Samm50 (SAMM50 sorting and assembly machinery component): part of, IBA; IEA; ISO

Identifier: GO:0001401
Synonyms: mitochondrial sorting and assembly machinery complex; TOB complex
Parent terms: is a mitochondrial outer membrane translocase complex
